# decreased marginal zone B cell number

Organism: Mus musculus
Source: Mouse Genome Informatics, Mammalian Phenotype annotations of single-gene genotypes

reduced number of CD23-negative, CD21-positive B cells of the marginal zone of the spleen expressing a B cell receptor usually reactive to bacterial cell wall components or senescent self components such as oxidized-LDL

Genes whose perturbation gives this phenotype (57):
- Lrrc8a (leucine rich repeat containing 8A VRAC subunit A): Lrrc8a<tm1.1Geha>/Lrrc8a<tm1.1Geha> PMID:24752297
- Rras2 (RAS oncogene related 2): Rras2<Gt(OST361011)Lex>/Rras2<Gt(OST361011)Lex> PMID:19561613; Rras2<Gt(OST361011)Lex>/Rras2<+> PMID:19561613
- Fas (Fas cell surface death receptor): Fas<lpr>/Fas<lpr> PMID:17073941
- Nfkb2 (nuclear factor of kappa light polypeptide gene enhancer in B cells 2, p49/p100): Nfkb2<xdr>/Nfkb2<xdr> PMID:12391023; Nfkb2<Lym1>/Nfkb2<Lym1> PMID:18025196
- St6gal1 (beta galactoside alpha 2,6 sialyltransferase 1): St6gal1<tm1Jxm>/St6gal1<tm1Jxm> PMID:18354178
- Cog6 (component of oligomeric golgi complex 6): Cog6<tm1a(EUCOMM)Wtsi>/Cog6<tm1a(EUCOMM)Wtsi>
- Bcl10 (B cell leukemia/lymphoma 10): Bcl10<tm1Swm>/Bcl10<tm1Swm> PMID:12910267
- Ackr3 (atypical chemokine receptor 3): Ackr3<tm1.1Fma>/Ackr3<tm1.1Fma> PMID:17804806
- Tlr8 (toll-like receptor 8): Tlr8<tm1Vlcg>/Tlr8<tm1Vlcg> PMID:20811154
- Bach2 (BTB and CNC homology, basic leucine zipper transcription factor 2): Bach2<m1Ccg>/Bach2<m1Ccg>; Bach2<tm1b(EUCOMM)Wtsi>/Bach2<tm1b(EUCOMM)Wtsi>
- Sppl2a (signal peptide peptidase like 2A): Sppl2a<chompB>/Sppl2a<chompB> PMID:23267013; Sppl2a<tm1Basc>/Sppl2a<tm1Basc> PMID:23267015; Sppl2a<m1Anu>/Sppl2a<m1Anu> PMID:23267016
- Dtx1 (deltex 1, E3 ubiquitin ligase): Dtx1<tm1.2Mzl>/Dtx1<tm1.2Mzl> PMID:19592273
- Pnp (purine-nucleoside phosphorylase): Pnp<bata>/Pnp<bata>
- Lyn (Lyn proto-oncogene, Src family tyrosine kinase): Lyn<tm1Sor>/Lyn<tm1Sor> PMID:19150426; Lyn<mld4>/Lyn<mld4> PMID:19201855; Lyn<tm1Ard>/Lyn<tm1Ard> PMID:19201855; 1 more
- Cdh17 (cadherin 17): Cdh17<tm1Ohn>/Cdh17<tm1Ohn> PMID:15688343
- Rela (Rela proto-oncogene, NFKB subunit): Rela<tm1Bal>/Rela<tm1Bal> PMID:11034607
- Sfn (stratifin): Sfn<tm1Mak>/Sfn<tm1Mak> PMID:21205887
- Apoe (apolipoprotein E): Apoe<tm1Unc>/Apoe<tm1Unc> PMID:18325838
- Ikzf3 (IKAROS family zinc finger 3): Ikzf3<tm1Kge>/Ikzf3<tm1Kge> PMID:11371362
- Fcmr (Fc fragment of IgM receptor): Fcmr<tm1Ohno>/Fcmr<tm1Ohno> PMID:22984178
- Dock2 (dedicator of cyto-kinesis 2): Dock2<tm1Tsas>/Dock2<tm1Tsas> PMID:11518968
- Rhof (ras homolog family member F (in filopodia)): Rhof<tm1.2Dash>/Rhof<tm1.2Dash> PMID:25741038
- Sash3 (SAM and SH3 domain containing 3): Sash3<tm1Hlz>/Sash3<tm1Hlz> PMID:16227612
- Arid3a (AT-rich interaction domain 3A): Arid3a<tm1Pwt>/Arid3a<tm1Pwt> PMID:21199920
- Mtor (mechanistic target of rapamycin kinase): Mtor<tm1Lgm>/Mtor<tm1Lgm> PMID:21079150
- Git2 (GIT ArfGAP 2): Git2<Gt(XG510)Byg>/Git2<Gt(XG510)Byg> PMID:20431621
- Cd79a (CD79A antigen (immunoglobulin-associated alpha)): Cd79a<tm1.1Cgn>/Cd79a<tm1.1Cgn> PMID:11514602; Cd79a<tm1.1Rsky>/Cd79a<tm1.1Rsky> PMID:21841126
- Dock11 (dedicator of cytokinesis 11): Dock11<tm1.1Mmar>/Dock11<tm1.1Mmar> PMID:25729399
- Dock10 (dedicator of cytokinesis 10): Dock10<tm1a(EUCOMM)Hmgu>/Dock10<tm1a(EUCOMM)Hmgu> PMID:27502165
- Arhgef1 (Rho guanine nucleotide exchange factor 1): Arhgef1<tm1Kdf>/Arhgef1<tm1Kdf> PMID:11526402; Arhgef1<tm1.1Rmt>/Arhgef1<tm1.1Rmt> PMID:16286020; Arhgef1<tm1a(EUCOMM)Wtsi>/Arhgef1<tm1a(EUCOMM)Wtsi>
- Tlr7 (toll-like receptor 7): Tlr7<em2Anu>/Tlr7<em2Anu> PMID:35477763; Tlr7<em2Anu>/Tlr7<+> PMID:35477763
- Was (Wiskott-Aldrich syndrome): Was<tm1Sbs>/Was<tm1Sbs> PMID:22302739; Was<tm1Sbs>/Y PMID:22302739
- Ighm (immunoglobulin heavy constant mu): Ighm<tm1.1(IGH-2)Cog>/Ighm<tm1.1(IGH-2)Cog> PMID:20133609
- Parp14 (poly (ADP-ribose) polymerase family, member 14): Parp14<Gt(OST415485)Lex>/Parp14<Gt(OST415485)Lex> PMID:19147789
- Pik3cd (phosphatidylinositol-4,5-bisphosphate 3-kinase catalytic subunit delta): Pik3cd<tm1Tnr>/Pik3cd<tm1Tnr> PMID:12235209
- Npy1r (neuropeptide Y receptor Y1): Npy1r<tm1.1Wpg>/Npy1r<tm1.1Wpg> PMID:16330815
- Tnfsf13b (tumor necrosis factor (ligand) superfamily, member 13b): Tnfsf13b<tm1Msc>/Tnfsf13b<tm1Msc> PMID:11509691
- Wipf1 (WAS/WASL interacting protein family, member 1): Wipf1<tm1Geha>/Wipf1<tm1Geha> PMID:17086554
- Nfkb1 (nuclear factor of kappa light polypeptide gene enhancer in B cells 1, p105): Nfkb1<tm1Bal>/Nfkb1<tm1Bal> PMID:11034607
- Nfkbia (nuclear factor of kappa light polypeptide gene enhancer in B cells inhibitor, alpha): Nfkbia<tm1.1Smiy>/Nfkbia<tm1.1Smiy> PMID:21333553; Nfkbia<tm1.1Smiy>/Nfkbia<+> PMID:21333553
- Ptpn2 (protein tyrosine phosphatase, non-receptor type 2): Ptpn2<tm1Mtr>/Ptpn2<tm1Mtr> PMID:22590589; Ptpn2<tm2.1Ttig>/Ptpn2<tm2.1Ttig> PMID:22590589
- Maml1 (mastermind like transcriptional coactivator 1): Maml1<tm1Mkit>/Maml1<tm1Mkit> PMID:17535917
- Dock8 (dedicator of cytokinesis 8): Dock8<cpm>/Dock8<cpm> PMID:19898472; Dock8<pri>/Dock8<pri> PMID:19898472; Dock8<cpm>/Dock8<pri> PMID:19898472; 1 more
- Card11 (caspase recruitment domain family, member 11): Card11<em1Welu>/Card11<em1Welu> PMID:31784498; Card11<em1Welu>/Card11<+> PMID:31784498; Card11<em3Welu>/Card11<em3Welu> PMID:31784498
- Igh (immunoglobulin heavy chain complex): Igh<tm5.1Cgn>/Igh<tm5.1Cgn> PMID:14758357
- Fnip1 (folliculin interacting protein 1): Fnip1<m1Btlr>/Fnip1<m1Btlr> PMID:27303042
- Blnk (B cell linker): Blnk<tm1Dkit>/Blnk<tm1Dkit> PMID:16481047
- Hax1 (HCLS1 associated X-1): Hax1<tm1.1Gach>/Hax1<tm1.1Gach> PMID:20865787
- Notch2 (notch 2): Notch2<tm1Yha>/Notch2<+> PMID:12960298; Notch2<Gt(betageo)1Byg>/Notch2<+> PMID:19217325
- Map3k14 (mitogen-activated protein kinase kinase kinase 14): Map3k14<tm1.2Gne>/Map3k14<tm1.2Gne> PMID:26116508
- Sh2d3c (SH2 domain containing 3C): Sh2d3c<tm1Lex>/Sh2d3c<tm1Lex> PMID:20505138
- Syk (spleen tyrosine kinase): Syk<tm2.1(ZAP70)Fkfr>/Syk<tm2.1(ZAP70)Fkfr> PMID:22728826
- Cd22 (CD22 antigen): Cd22<tm1Tft>/Cd22<tm1Tft> PMID:15378059; Cd22<tm1Lam>/Cd22<tm1Lam> PMID:17420268; Cd22<tm1Eac>/Cd22<tm1Eac> PMID:18354178; 4 more
- Gm5544 (predicted gene 5544): Gm5544<tm1a(KOMP)Wtsi>/Gm5544<+>
- Stk4 (serine/threonine kinase 4): Stk4<tm1.1Kina>/Stk4<tm1.1Kina> PMID:19339990
- Nedd9 (neural precursor cell expressed, developmentally down-regulated gene 9): Nedd9<tm1Miku>/Nedd9<tm1Miku> PMID:16148091
- Unc93b1 (unc-93 homolog B1, TLR signaling regulator): Unc93b1<tm1.1Kmiy>/Unc93b1<tm1.1Kmiy> PMID:21683627

Further genes annotated to more specific terms (6):
- Zeb1 (zinc finger E-box binding homeobox 1)
- Lta (lymphotoxin A)
- Ltbr (lymphotoxin B receptor)
- Nfkbid (nuclear factor of kappa light polypeptide gene enhancer in B cells inhibitor, delta)
- Tnfrsf13c (tumor necrosis factor receptor superfamily, member 13c)
- Nkx2-3 (NK2 homeobox 3)

Identifier: MP:0008182
Synonyms: reduced marginal zone B cell number
Parent terms: is a abnormal marginal zone B cell morphology; is a decreased mature B cell number
Child terms with annotated genes: absent marginal zone B cells (7)
